Organism: Homo sapiens
Source: Gene Ontology annotations
Aspect: molecular function
Evidence codes: IBA biological aspect of ancestor; IEA electronic annotation; ISS sequence or structural similarity

Genes annotated directly (2):
- SKI (SKI proto-oncogene): enables, ISS
- UCN (urocortin): enables, IBA; IEA

GO term: histone deacetylase inhibitor activity
Binds to and stops, prevents or reduces the activity of histone deacetylase, which catalyzes of the removal of acetyl groups from histones, proteins complexed to DNA in chromatin and chromosomes.
Identifier: GO:0046811
Parent terms: is a enzyme inhibitor activity; is a histone deacetylase regulator activity
